# multicellular organismal-level homeostasis

Organism: Rattus norvegicus
Source: Gene Ontology annotations
Aspect: biological process
Further genes annotated only to more specific terms: 775
Evidence codes: IEA electronic annotation; ISO sequence orthology

Any process involved in the maintenance of an internal steady state at the level of the multicellular organism.

Genes annotated directly: involved in, IEA (6):
Nr1d2, Poc1b, Rac2, Rac1, Rac3, Ppargc1a

Genes annotated directly: acts upstream of or within, ISO (5):
Tns2 Umod Lipa Ppp1r13l Ndn

Identifier: GO:0048871
Parent terms: is a multicellular organismal process; is a homeostatic process
Child terms with annotated genes: temperature homeostasis (75); tissue homeostasis (254); homeostasis of number of cells (364); anatomical structure homeostasis (254); energy homeostasis (134); multicellular organismal-level chemical homeostasis (89)
